# BIOCARTA_EXTRINSIC_PATHWAY

Organism: Homo sapiens
Source: MSigDB C2, Enrichment Map gene sets

Genes (12):
- F10 (coagulation factor X)
- F2 (coagulation factor II, thrombin)
- F2R (coagulation factor II thrombin receptor)
- F3 (coagulation factor III, tissue factor)
- F5 (coagulation factor V)
- F7 (coagulation factor VII)
- FGA (fibrinogen alpha chain)
- FGB (fibrinogen beta chain)
- PROC (protein C, inactivator of coagulation factors Va and VIIIa)
- PROS1 (protein S)
- SERPINC1 (serpin family C member 1)
- TFPI (tissue factor pathway inhibitor)
